dihydrofolate metabolic process
Canis lupus familiaris, Gene Ontology annotations

The chemical reactions and pathways involving dihydrofolate, the dihydroxylated derivative of folate.

Identifier: GO:0046452
Synonyms: dihydrofolate metabolism
Parent terms: is a folic acid-containing compound metabolic process; is a dicarboxylic acid metabolic process
Aspect: biological process
Evidence codes: IBA biological aspect of ancestor; IEA electronic annotation

Genes annotated directly: involved in, IBA; IEA (4):
- A0A5F4C1E3
- DHFR (dihydrofolate reductase)
- A0A8I3NWY7
- A0A8I3RQM2
